Organism: Homo sapiens
Source: miEAA, NPInter mature

microRNAs (152):
hsa-miR-450b-3p, hsa-miR-944, hsa-miR-607, hsa-miR-548k, hsa-miR-129-2-3p, hsa-miR-922, hsa-miR-3121-3p, hsa-miR-224-3p, hsa-miR-1289, hsa-miR-1243, hsa-miR-455-3p, hsa-miR-876-3p, hsa-miR-3139, hsa-miR-320b, hsa-miR-100-5p, hsa-miR-3136-5p, hsa-miR-581, hsa-miR-190a-5p, hsa-miR-491-3p, hsa-miR-3140-3p, hsa-miR-545-3p, hsa-miR-195-3p, hsa-miR-133b, hsa-miR-200a-3p, hsa-miR-3125,
hsa-miR-495-3p, hsa-miR-105-3p, hsa-miR-532-3p, hsa-miR-20b-3p, hsa-miR-2054, hsa-miR-576-3p, hsa-miR-136-3p, hsa-miR-216b-5p, hsa-miR-302a-3p, hsa-miR-920, hsa-miR-141-3p, hsa-miR-5688, hsa-miR-143-3p, hsa-miR-1193, hsa-miR-544a, hsa-miR-199a-3p, hsa-miR-657, hsa-miR-32-3p, hsa-miR-3130-3p, hsa-miR-93-3p, hsa-miR-34c-3p, hsa-miR-340-3p, hsa-miR-126-3p, hsa-miR-520e-3p, hsa-miR-744-3p,
hsa-miR-188-3p, hsa-miR-374c-5p, hsa-miR-4302, hsa-miR-526b-3p, hsa-miR-520c-3p, hsa-miR-570-3p, hsa-miR-29c-3p, hsa-miR-381-3p, hsa-miR-146b-3p, hsa-miR-200c-3p, hsa-miR-548n, hsa-miR-342-3p, hsa-miR-577, hsa-miR-1912-3p, hsa-miR-425-3p, hsa-miR-548b-3p, hsa-miR-7-1-3p, hsa-miR-3133, hsa-miR-3148, hsa-miR-142-3p, hsa-miR-655-3p, hsa-miR-559, hsa-miR-373-3p, hsa-miR-3159, hsa-miR-548u,
hsa-miR-377-3p, hsa-miR-522-3p, hsa-miR-411-3p, hsa-miR-376a-3p, hsa-miR-379-3p, hsa-miR-155-3p, hsa-miR-4300, hsa-miR-323a-3p, hsa-miR-376b-3p, hsa-miR-7-2-3p, hsa-miR-499a-3p, hsa-miR-603, hsa-miR-2115-3p, hsa-miR-429, hsa-miR-590-3p, hsa-miR-493-3p, hsa-miR-15b-5p, hsa-miR-664a-3p, hsa-miR-199a-5p, hsa-miR-4306, hsa-miR-449b-3p, hsa-miR-641, hsa-miR-224-5p, hsa-miR-625-3p, hsa-miR-197-3p,
hsa-miR-1290, hsa-miR-888-3p, hsa-miR-3201, hsa-miR-3119, hsa-miR-520b-3p, hsa-miR-320d, hsa-miR-133a-3p, hsa-miR-449a, hsa-miR-423-5p, hsa-miR-320c, hsa-miR-34a-3p, hsa-miR-493-5p, hsa-miR-550a-3p, hsa-miR-26a-2-3p, hsa-miR-33a-3p, hsa-miR-216a-3p, hsa-miR-520f-3p, hsa-miR-186-3p, hsa-miR-10b-3p, hsa-miR-4429, hsa-miR-582-3p, hsa-miR-19a-3p, hsa-miR-556-3p, hsa-miR-300, hsa-miR-1264,
hsa-miR-199b-5p, hsa-miR-410-3p, hsa-miR-26a-1-3p, hsa-miR-586, hsa-miR-31-3p, hsa-miR-335-3p, hsa-miR-548d-3p, hsa-miR-520a-5p, hsa-miR-19b-1-5p, hsa-miR-708-3p, hsa-miR-432-3p, hsa-miR-1205, hsa-miR-150-3p, hsa-miR-3143, hsa-miR-28-3p, hsa-miR-3163, hsa-miR-185-3p, hsa-miR-520d-5p, hsa-miR-539-3p, hsa-miR-640, hsa-miR-199b-3p, hsa-miR-583, hsa-miR-4294, hsa-miR-3184-3p, hsa-miR-140-3p,
hsa-miR-198, hsa-miR-323b-3p

microRNA set: TM9SF3
